# thromboxane A2 signaling pathway

Organism: Gallus gallus
Source: Gene Ontology annotations
Aspect: biological process
Evidence codes: IEA electronic annotation

A G protein-coupled receptor signaling pathway initiated by thromboxane A2 binding to its receptor on the surface of a target cell, and ending with the regulation of a downstream cellular process, e.g. transcription.

Genes annotated directly (1):
- TBXA2R (thromboxane A2 receptor): involved in, IEA

Identifier: GO:0038193
Synonyms: TXA(2) receptor signaling; TXA2 signaling
Parent terms: is a G protein-coupled receptor signaling pathway
